# prostaglandin metabolic process

Organism: Homo sapiens
Source: miEAA, miRPathDB GO Biological process mature

microRNAs (2):
- hsa-miR-146a-5p
- hsa-miR-199a-5p
